Organism: Homo sapiens
Source: Probes & Drugs

Targets (8):
- RAB9A (RAB9A, member RAS oncogene family): biochemical pActivity 5.2
- KMT2A (lysine methyltransferase 2A): biochemical pActivity 4.8
- L3MBTL1 (L3MBTL histone methyl-lysine binding protein 1): biochemical pActivity 4.4
- SMN1 (survival of motor neuron 1, telomeric): biochemical pActivity 7.3
- ATM (ATM serine/threonine kinase): biochemical pActivity 4.8
- GAA (alpha glucosidase): biochemical pActivity 4.95
- NPC1 (NPC intracellular cholesterol transporter 1): biochemical pActivity 5.25
- ALDH1A1 (aldehyde dehydrogenase 1 family member A1): biochemical pActivity 5.05

Compound: PD233823
